Compounds and their targets, Probes & Drugs
Organism: Homo sapiens
Each line gives the genes, then the name.

CYP2D6 (biochemical pActivity 5.55) -> GNF-PF-4292
CYP2D6 (biochemical pActivity 5.58); CCR3 (biochemical pActivity 10.4; cellular pActivity 9.4) -> BMS639623
CYP2D6 (biochemical pActivity 5.6); CXCR4 (cellular pActivity 7.47) -> PD127856
CYP2D6 (biochemical pActivity 5.6); CYP1A2 (biochemical pActivity 5.0); CYP2C9 (biochemical pActivity 4.9) -> penbutolol
CYP2D6 (biochemical pActivity 5.6); PTGES (inhibitor; biochemical pActivity 8.1; cellular pActivity 7.2) -> mPGES1-IN-3
CYP2D6 (biochemical pActivity 5.8) -> DIHYDROLENPERONE
CYP2D6 (biochemical pActivity 5.8); KCNH2 (biochemical pActivity 5.43; cellular pActivity 5.14); CCR5 (antagonist; biochemical pActivity 9.49; cellular pActivity 9.49) -> AZD-5672
CYP2D6 (biochemical pActivity 5.8); SLC6A4 (cellular pActivity 5.55); SLC6A2 (cellular pActivity 7.4) -> PD177714
CYP2D6 (biochemical pActivity 5.9); BTK (covalent; biochemical pActivity 6.98; cellular pActivity 7.55) -> PD169907
CYP2D6 (biochemical pActivity 5.9); CYP3A4 (biochemical pActivity 5.2); NR1I2 (cellular pActivity 6.6) -> PLECONARIL
CYP2D6 (biochemical pActivity 5.92); SLC6A3 (biochemical pActivity 6.22) -> GB-12819
CYP2D6 (biochemical pActivity 6.0); CYP3A4 (biochemical pActivity 4.11) -> PD180479
CYP2D6 (biochemical pActivity 6.16); HRH3 (biochemical pActivity 8.8); CYP3A4 (biochemical pActivity 4.54) -> PD243730
CYP2D6 (biochemical pActivity 6.19); HRH3 (biochemical pActivity 8.52; cellular pActivity 8.5) -> PD181720
CYP2D6 (biochemical pActivity 6.2) -> PD132597
CYP2D6 (biochemical pActivity 6.31); HRH3 (biochemical pActivity 8.7; cellular pActivity 8.74) -> PD181724
CYP2D6 (biochemical pActivity 6.4) -> PD132506
CYP2D6 (biochemical pActivity 6.58) -> BS 9106
CYP2D6 (biochemical pActivity 6.6); CYP3A4 (biochemical pActivity 5.1) -> PD132613
CYP2D6 (biochemical pActivity 6.68) -> GBR 12530
CYP2D6 (biochemical pActivity 6.82) -> BS 7581
CYP2D6 (biochemical pActivity 6.91) -> ALLOCRYPTOPINE
CYP2D6 (biochemical pActivity 7.0); CYP3A4 (biochemical pActivity 7.0); CYP2C9 (biochemical pActivity 7.0) -> TS-011
CYP2D6 (biochemical pActivity 7.22) -> BS 7840
CYP2D6 (biochemical pActivity 8.32) -> PRODIPINE
CYP2D6 (competitive inhibitor; biochemical pActivity 5.17); CYP1A2 (competitive inhibitor; biochemical pActivity 5.5); CYP3A4 (inhibitor; biochemical pActivity 5.62) -> Polyphyllin H
CYP2D6 (inhibitor; biochemical pActivity 8.48); ADRB1 (modulator) -> RAUBASINE
CYP2E1 (biochemical pActivity 4.68) -> PD075854
CYP2E1 (biochemical pActivity 5.02) -> CONTEZOLID
CYP2E1 (inhibitor; biochemical pActivity 6.2) -> PD144013
CYP3A4 (biochemical pActivity 4.17) -> DX-619
CYP3A4 (biochemical pActivity 4.1; cellular pActivity 4.1); CYP51A1 (inhibitor) -> Quilseconazole
CYP3A4 (biochemical pActivity 4.24); METAP2 (inhibitor; biochemical pActivity 10.02) -> PPI-2458
CYP3A4 (biochemical pActivity 4.31); CYP2C9 (biochemical pActivity 4.46); SCN9A (biochemical pActivity 6.28; cellular pActivity 6.28) -> PD191748
CYP3A4 (biochemical pActivity 4.33); MMP1 (biochemical pActivity 4.3) -> Secoisolariciresinol
CYP3A4 (biochemical pActivity 4.34); KCNH2 (biochemical pActivity 4.0); DPP4 (biochemical pActivity 9.4) -> Pyrimidine derivative 33
CYP3A4 (biochemical pActivity 4.34); POL (inhibitor; biochemical pActivity 6.11; cellular pActivity 6.42; drug target); GAG-POL (inhibitor) -> TENOFOVIR
CYP3A4 (biochemical pActivity 4.34); REP (biochemical pActivity 4.85) -> TENOFOVIR
CYP3A4 (biochemical pActivity 4.37) -> GERANYLCOUMARIN
CYP3A4 (biochemical pActivity 4.4) -> PD002141
